GO term: neuronal action potential
Species: Gallus gallus
Database: Gene Ontology annotations
Description: An action potential that occurs in a neuron.
Identifier: GO:0019228
Parent terms: is a action potential; part of transmission of nerve impulse
Aspect: biological process
Evidence codes: IBA biological aspect of ancestor; IEA electronic annotation

Genes annotated directly (2):
- KCNMB2 (potassium calcium-activated channel subfamily M regulatory beta subunit 2): involved in, IBA; IEA
- KCNMB4 (potassium calcium-activated channel subfamily M regulatory beta subunit 4): involved in, IBA; IEA

Genes annotated directly: involved in, IEA (7):
SCN4B MTOR NPR2 KCND2 CHRNA1 KCNA1 ASIC5

Genes annotated directly: involved in, IBA (4):
- SCN1A (sodium voltage-gated channel alpha subunit 1)
- SCN3A (sodium voltage-gated channel alpha subunit 3)
- KCNMB1 (potassium calcium-activated channel subfamily M regulatory beta subunit 1)
- SCN9A (sodium voltage-gated channel alpha subunit 9)
